Disease: pituitary adenoma 1
Species: Rattus norvegicus
Database: Rat Genome Database disease ontology annotations
Description: A pituitary adenoma characterized by different types of familial or sporadic pituitary adenomas that has material basis in heterozygous mutation in AIP on chromosome 11q13.2.
Identifier: DOID:0112009
Synonyms: AIP-RELATED DISORDERS; PITA1; pituitary adenoma 1, multiple types
Parent terms: is a pituitary adenoma
Evidence codes: ISO sequence orthology

Genes annotated directly (1):
- Aip (AHR interacting HSP90 co-chaperone): ISO from OMIM; ISO from ClinVar PMID:16199547
